Transcription factor: NME2 (NME/NM23 nucleoside diphosphate kinase 2)
Species: Homo sapiens
Database: TransmiR v3, ChIP-seq

Level 1: binding at a predicted promoter (23):
- hsa-mir-548s
- hsa-mir-2276
- hsa-mir-4671
- hsa-mir-99a
- hsa-mir-1284
- hsa-mir-661
- hsa-let-7c
- hsa-mir-3132
- hsa-mir-3180-4
- hsa-mir-10522
- hsa-mir-1289-1
- hsa-mir-125b-2
- hsa-mir-8065
- hsa-mir-4287
- hsa-mir-621
- hsa-mir-508
- hsa-mir-12125
- hsa-mir-548ax
- hsa-mir-3085
- hsa-mir-4314
- hsa-mir-4666b
- hsa-mir-3156-3
- hsa-mir-4647

Level 2: binding at a promoter supported by high-throughput data (3):
hsa-mir-4270, hsa-mir-490, hsa-mir-6866
